Kinome_421
Homo sapiens, DSigDB

Evidence: kinase inhibitor profiling, Roche panel

Targets (7):
- AURKB (aurora kinase B): Ki 12.5893 nM
- ABL1 (ABL proto-oncogene 1, non-receptor tyrosine kinase): Ki 10.0 nM
- FLT1 (fms related receptor tyrosine kinase 1): Ki 3.16228 nM
- NTRK1 (neurotrophic receptor tyrosine kinase 1): Ki 2.51189 nM
- KDR (kinase insert domain receptor): Ki 12.5893 nM
- NTRK2 (neurotrophic receptor tyrosine kinase 2): Ki 10.0 nM
- LYN (LYN proto-oncogene, Src family tyrosine kinase): Ki 10.0 nM
